Compounds and their targets, DGIdb
Organism: Homo sapiens
Each line gives the genes, then the name.

CCR9 (agonist; GuideToPharmacology) -> [125I]CCL25 (HUMAN)
CCR9 (agonist; GuideToPharmacology); ACKR4 (agonist; GuideToPharmacology) -> CCL25
CCR9 (inhibitor, modulator; ChEMBL, GuideToPharmacology, TTD, TdgClinicalTrial) -> VERCIRNON
CCR9 (inhibitor; ChEMBL) -> MLN3126
CCR9 (inhibitor; GuideToPharmacology) -> COMPOUND 24 [PMID: 26987013 ]
CD14 (antibody; GuideToPharmacology) -> ATIBUCLIMAB
CD14 (inhibitor; ChEMBL, TTD, TdgClinicalTrial) -> IC14
CD19 (TTD) -> CD19 CAR Gene Transduced T Lymphocytes
CD19 (TTD) -> CD19 CAR-T Cells
CD19 (TTD) -> CAR-CD19 T cell
CD19 (TTD) -> AUTOLOGOUS CD19 CAR-EXPRESSING CD4+/CD8+ T-CELLS MB-CART19.1
CD19 (TTD) -> SCRI-huCAR19v1
CD19 (TTD) -> AUTOLOGOUS ANTI-CD19 CAR-EXPRESSING T-LYMPHOCYTES CLIC-1901
CD19 (TTD) -> DUVORTUXIZUMAB
CD19 (TTD) -> CD19+ CAR T Cells
CD19 (TTD) -> CD19-directed CAR-T cells
CD19 (TTD) -> Anti-CD19-CAR T
CD19 (TTD) -> CD19.CAR-T cells
CD19 (TTD) -> Allogeneic CART-19
CD19 (TTD) -> CD19 Redirected Autologous T Cells
CD19 (TTD) -> CD19 CAR-T cells
CD19 (TTD) -> CAR-T cells targeting CD19
CD19 (TTD) -> CD19 CAR-T lymphocytes
CD19 (TTD) -> CAR19 T cells carrying cytoplasmic activated PD-1
CD19 (TTD) -> CD19-targeted CAR-T cells
CD19 (TTD) -> AUTOLOGOUS ANTI-CD19CAR-4-1BB-CD3ZETA-EGFRT-EXPRESSING T LYMPHOCYTES
CD19 (TTD) -> AUTOLOGOUS CD19CAR-CD28-CD137/CD27/CD3ZETA-ICASP9-EXPRESSING T-LYMPHOCYTES
CD19 (TTD) -> RELMACABTAGENE AUTOLEUCEL
CD19 (TTD) -> CD19CAR-CD3ZETA-4-1BB-EXPRESSING ALLOGENEIC T-LYMPHOCYTE CELLS
CD19 (TTD) -> CART-19 T cells
CD19 (TTD) -> CD19.CAR T Cells
CD19 (TTD) -> CART19 cell
CD19 (TTD) -> IC9-CAR19 T cells
CD19 (TTD) -> CD19-targeting CAR T cells
CD19 (TTD) -> ANTI-CD19 CAR T-CELLS XLCART001
CD19 (TTD) -> MEDl-551
CD19 (TTD) -> Anti-CD19-CAR T cells
CD19 (TTD) -> Anti-CD19-CAR-T cells
CD19 (TTD) -> Anti-CD19 CAR-T
CD19 (TTD) -> CD19 CAR T cells
